Phenotype: neural tube formation
Species: Danio rerio
Database: ZFIN single-gene phenotypes, by affected structure or process
Description: The formation of a tube from the flat layer of ectodermal cells known as the neural plate. This will give rise to the central nervous system.
Identifier: GO:0001841
Synonyms: neural tube morphogenesis; neurulation
Parent terms: is a embryonic epithelial tube formation; part of neural tube development
Child terms with annotated genes: primary neural tube formation (9); secondary neural tube formation (2); roof plate formation (1)
Aspect: biological process

Genes whose perturbation gives this phenotype (9):
- nin (ninein (GSK3B interacting protein)): (occurrence) tg2229Tg + MO1-nin ZDB-PUB-120831-3
- vangl2 (VANGL planar cell polarity protein 2): (disrupted) vangl2<tk50f/tk50f> ZDB-PUB-060124-10
- pals1a (protein associated with LIN7 1, MAGUK p55 family member a): (disrupted) pals1a<m520/m520> ZDB-PUB-081001-10
- pard6gb (par-6 family cell polarity regulator gamma b): (disrupted) pard6gb<s441/s441> ZDB-PUB-081001-10
- lin7c (lin-7 cell polarity scaffold C): (disrupted) AB + MO1-lin7c ZDB-PUB-090921-21
- kank3 (KN motif and ankyrin repeat domains 3): (decreased process quality) WT + MO1-kank3 ZDB-PUB-120306-19
- htt (huntingtin): (disrupted) AB + MO1-htt ZDB-PUB-120406-1
- cdh2 (cadherin 2, type 1, N-cadherin (neuronal)): (decreased process quality) cdh2<fr7/fr7> ZDB-PUB-020716-24
- ptk7a (protein tyrosine kinase 7a): (disrupted) ptk7a<hsc9/hsc9> ZDB-PUB-130410-17

Further genes annotated to more specific terms (9):
- scrib (scribble planar cell polarity protein)
- col15a1b (collagen, type XV, alpha 1b)
- pnpo (pyridoxamine 5'-phosphate oxidase)
- ccdc88c (coiled-coil and HOOK domain protein 88C)
- ccdc85b (coiled-coil domain containing 85B)
- fgf22 (fibroblast growth factor 22)
- nedd1 (NEDD1 gamma-tubulin ring complex targeting factor)
- tdgf1 (teratocarcinoma-derived growth factor 1)
- map1b (microtubule-associated protein 1B)
